Relations of Homo sapiens BTN2A1 in MSigDB transcription factor motif sets, through Pathway Commons

BTN2A1 has its expression controlled by LEF1.